# RBSN (rabenosyn, RAB effector)

Organism: Homo sapiens
Source: ChEA3 tissue library, fibroblast
Content: genes co-expressed with the factor in samples of this tissue

Co-expressed genes (300):
ZNF844, SBF2, MGA, HERC1, PPP4R2, RP4-687K1.2, OGA, ZBTB24, BIRC6, PCNT, TAOK1, RP11-347J14.4, SRGAP3, ZNF91, DST, CEP350, MED13, LRCH3, ZNF329, SCD5, SMYD4, SYNE1, SECISBP2L, ZBTB37, NHS,
MYT1L, METTL2B, GOLGA3, RANBP2, DDX17, APC, NRSN1, MPV17L, RARRES2P4, HSPA4L, AKAP9, CCDC144BP, CLASP2, VPS13C, ZC3H6, RGPD5, FOXK1, SPG11, CHD6, ZNF556, ASH1L, SLC7A7, ZNF274, RP11-474D14.2, RALGAPA1,
RUFY3, AF146191.1, NOL9, DDX6, DYRK1A, ZNF8, ATXN2, AIMP1P2, ANKRD17, CEP85L, MARK3, CCDC57, RBM15, HNRNPA1P45, UBR5, RLIM, DCUN1D2, KMT2A, SCN8A, ZNF133, C9orf152, PLCL2, ZDBF2, BLTP1, FRRS1L,
ZNF383, PLEKHM1P1, RBM39, RP3-355L5.3, KIDINS220, SEMA6B, SF3B1, WDFY3, LRIG2, PCDHGA8, TTBK2, MYCBP2, FAM53C, MATR3, SHPRH, KIF1B, CRY2, SMARCC2, CHD2, AC005752.10, SYP, RP11-270M14.1, SETD2, ZNF776, KIF5C,
ARHGEF12, IKZF3, AP000769.1, KIF6, BDP1, DICER1, GIGYF2, KIAA0513, TBX6, ZNF562, UTRN, LNPEP, ZNF594, KMT2C, BEND7, ACSM6, TRBJ2-2, SMG1, CEACAMP11, MARK3P3, ATCAY, VPS26AP1, TARBP1, NCOR1, KHDC4,
DCLK1, DPYSL5, RP11-80I15.1, SPIB, CGB1, GPRIN3, C5AR1, TSLIG3C, VPS13D, AVL9, DUSP26, TET2, NR5A2, KRTAP5-2, TTBK1, SATB2, SMG1P1, UGT1A1, TRBJ2-1, RGPD8, TMOD2, PIK3R1, CNTN1, XIAP, FRMPD1,
CLASP1, NCOA1, KBTBD11, PLCG2, SPTBN1, BPTF, CAMK4, DIDO1, AP1G1, PRR14L, SMG1P3, CHN2, ZZEF1, CHD8, ZNF674, BRI3BP, ERCC6L2, ZNF431, CACNG8, ZNF445, RP11-260N14.1, SFSWAP, ACAP1, ALMS1, NSD1,
ZFAT, NPIPB4, POGZ, MAP3K10, HECTD1, ZNF169, NBAS, ZFP14, MPDZ, AL353898.1, BOD1L1, CNKSR3, BRWD1, EXOC4, AC092933.4, SFMBT1, DLX1, BLMH, BHMT, LRP1B, VAV3, NADK2, STAG3L5P, LSM11, CLIP1,
ZC3H11A, BNIP3P28, TNKS, ZNF609, MTOR, CBFA2T2, WNT9B, NCAM2, ZYG11B, ATM, HELZ, ZNF639, PUM1, USP32, CCDC136, ATP6V0A1, TLCD3B, SCAF8, TCF20, MAPT, HAPSTR1, DYNC1H1, HERC2, INSYN1, ZNF148,
NBEA, RLF, RIMBP2, PHF20L1, KCNH6, IRGQ, GRM5, CATSPERG, SLC23A2, CLCN4, HECTD4, U2SURP, NAV3, BCL2L1, DUSP8, RPL7L1, SYTL1, ZNF611, SAMD8, SFPQ, ZNF726, GOLGB1, CELF1, CLDN20, RNF125,
PEX26, AC016712.1, AGO3, MUC21, PCM1, AGAP1, ZNF157, DGKB, TBC1D27P, LMTK2, SNAP25, OTUD7B, UBE2Q2P12, PPP1R13B, FBXW7, PGAM5, ZNF224, ALS2, ZNF747, PLEKHH3, LRG1, RBAK, GYG2P1, GATD1, IGF1,
KPNA6, FAT3, DGKD, REPS1, ASB11, RPS6KL1, ZBTB8B, CREBZF, SPACA6, CR1, AFG2A, ATAD2B, DLX2, ZNF841, KLHL11, RP11-256K9.1, NF1, RASL10B, CSRNP3, CLTC, TLK2, BRAF, PTPN3, AC012078.2, SPTAN1
